Human papillomavirus type 81 E2 protein (gene: E2)
Homo sapiens, Enrichr library Virus-Host PPI P-HIPSTer 2020

Set type: human proteins that interact, or are predicted to interact, with a virus or viral protein
Resource: http://phipster.org/

Genes (127):
- HNRNPA0 (heterogeneous nuclear ribonucleoprotein A0)
- PABPC5 (poly(A) binding protein cytoplasmic 5)
- YWHAE (tyrosine 3-monooxygenase/tryptophan 5-monooxygenase activation protein epsilon)
- GRB2 (growth factor receptor bound protein 2)
- HNRNPA1 (heterogeneous nuclear ribonucleoprotein A1)
- EP300 (EP300 lysine acetyltransferase)
- BAG3 (BAG cochaperone 3)
- APP (amyloid beta precursor protein)
- PABPC1 (poly(A) binding protein cytoplasmic 1)
- YWHAH (tyrosine 3-monooxygenase/tryptophan 5-monooxygenase activation protein eta)
- RPL24 (ribosomal protein L24)
- PUF60 (poly(U) binding splicing factor 60)
- HDLBP (high density lipoprotein binding protein)
- FBXO11 (F-box protein 11)
- CD8A (CD8 subunit alpha)
- SRC (SRC proto-oncogene, non-receptor tyrosine kinase)
- HNRNPR (heterogeneous nuclear ribonucleoprotein R)
- TP53 (tumor protein p53)
- STAT1 (signal transducer and activator of transcription 1)
- SRSF5 (serine and arginine rich splicing factor 5)
- RBM25 (RNA binding motif protein 25)
- RBM38 (RNA binding motif protein 38)
- GSK3B (glycogen synthase kinase 3 beta)
- LILRB1 (leukocyte immunoglobulin like receptor B1)
- BOLL (boule RNA binding protein)
- RBMS1 (RNA binding motif single stranded interacting protein 1)
- BRD4 (bromodomain containing 4)
- RCAN1 (regulator of calcineurin 1)
- SP1 (Sp1 transcription factor)
- EGFR (epidermal growth factor receptor)
- UBD (ubiquitin like modifier D)
- HNRNPK (heterogeneous nuclear ribonucleoprotein K)
- TTN (titin)
- PABPC4L (poly(A) binding protein cytoplasmic 4 like)
- SF3B6 (splicing factor 3b subunit 6)
- CIRBP (cold inducible RNA binding protein)
- SNRPB2 (small nuclear ribonucleoprotein polypeptide B2)
- RBM27 (RNA binding motif protein 27)
- PTBP1 (polypyrimidine tract binding protein 1)
- STAT3 (signal transducer and activator of transcription 3)
- SART3 (spliceosome associated factor 3, U4/U6 recycling protein)
- NUCLEOLIN (nucleolin multifunctional protein)
- NOL8 (nucleolar protein 8)
- RAD23B (RAD23 nucleotide excision repair protein B)
- PABPC4 (poly(A) binding protein cytoplasmic 4)
- SYVN1 (synoviolin 1)
- SFPQ (splicing factor proline and glutamine rich)
- RBM20 (RNA binding motif protein 20)
- YWHAB (tyrosine 3-monooxygenase/tryptophan 5-monooxygenase activation protein beta)
- EIF4B (eukaryotic translation initiation factor 4B)
- SUMO2 (small ubiquitin like modifier 2)
- LARP7 (La ribonucleoprotein 7, transcriptional regulator)
- RCAN3 (regulator of calcineurin 3)
- TUBB (tubulin beta class I)
- ARHGEF4 (Rho guanine nucleotide exchange factor 4)
- NTRK1 (neurotrophic receptor tyrosine kinase 1)
- ELAVL1 (ELAV like RNA binding protein 1)
- FN1 (fibronectin 1)
- TRIM28 (tripartite motif containing 28)
- PFAS (phosphoribosylformylglycinamidine synthase)
- EIF3B (eukaryotic translation initiation factor 3 subunit B)
- RAVER1 (ribonucleoprotein, PTB binding 1)
- HNRNPH3 (heterogeneous nuclear ribonucleoprotein H3)
- VARS1 (valyl-tRNA synthetase 1)
- RBMY1E (RNA binding motif protein Y-linked family 1 member E)
- CDK2 (cyclin dependent kinase 2)
- BCL6 (BCL6 transcription repressor)
- SRSF1 (serine and arginine rich splicing factor 1)
- RBMY1B (RNA binding motif protein Y-linked family 1 member B)
- EZR (ezrin)
- RBMY1A1 (RNA binding motif protein Y-linked family 1 member A1)
- YWHAZ (tyrosine 3-monooxygenase/tryptophan 5-monooxygenase activation protein zeta)
- BRDT (bromodomain testis associated)
- DAZAP1 (DAZ associated protein 1)
- ATM (ATM serine/threonine kinase)
- RBMY1D (RNA binding motif protein Y-linked family 1 member D)
- MSN (moesin)
- HNRNPH2 (heterogeneous nuclear ribonucleoprotein H2)
- DAZ2 (deleted in azoospermia 2)
- BRCA1 (BRCA1 DNA repair associated)
- HNRNPA3 (heterogeneous nuclear ribonucleoprotein A3)
- DAZ3 (deleted in azoospermia 3)
- U2AF2 (U2 small nuclear RNA auxiliary factor 2)
- ITGA4 (integrin subunit alpha 4)
- YWHAQ (tyrosine 3-monooxygenase/tryptophan 5-monooxygenase activation protein theta)
- SYNCRIP (synaptotagmin binding cytoplasmic RNA interacting protein)
- RBM12 (RNA binding motif protein 12)
- SREK1 (splicing regulatory glutamic acid and lysine rich protein 1)
- SRSF2 (serine and arginine rich splicing factor 2)
- DND1 (DND microRNA-mediated repression inhibitor 1)
- HNRNPA2B1 (heterogeneous nuclear ribonucleoprotein A2/B1)
- RBM8A (RNA binding motif protein 8A)
- YWHAG (tyrosine 3-monooxygenase/tryptophan 5-monooxygenase activation protein gamma)
- YY1 (YY1 transcription factor)
- EWSR1 (EWS RNA binding protein 1)
- PTBP2 (polypyrimidine tract binding protein 2)
- CTNNB1 (catenin beta 1)
- CELF6 (CUGBP Elav-like family member 6)
- B2M (beta-2-microglobulin)
- FHL2 (four and a half LIM domains 2)
- SBDS (SBDS ribosome maturation factor)
- RBM44 (RNA binding motif protein 44)
- CELF2 (CUGBP Elav-like family member 2)
- SFN (stratifin)
- DYNLL1 (dynein light chain LC8-type 1)
- EIF3G (eukaryotic translation initiation factor 3 subunit G)
- RPS20 (ribosomal protein S20)
- HNRNPF (heterogeneous nuclear ribonucleoprotein F)
- HNRNPA1L2 (heterogeneous nuclear ribonucleoprotein A1 like 2)
- SAFB (scaffold attachment factor B)
- FUBP1 (far upstream element binding protein 1)
- VCAM1 (vascular cell adhesion molecule 1)
- MATR3 (matrin 3)
- UBE2G2 (ubiquitin conjugating enzyme E2 G2)
- HSP90AA1 (heat shock protein 90 alpha family class A member 1)
- UPF3A (UPF3A regulator of nonsense mediated mRNA decay)
- SRRT (serrate, RNA effector molecule)
- GABARAP (GABA type A receptor-associated protein)
- GRSF1 (G-rich RNA sequence binding factor 1)
- TIAL1 (TIA1 cytotoxic granule associated RNA binding protein like 1)
- SUPT5H (SPT5 homolog, DSIF elongation factor subunit)
- CELF1 (CUGBP Elav-like family member 1)
- TARS1 (threonyl-tRNA synthetase 1)
- LRRK2 (leucine rich repeat kinase 2)
- CSNK2A1 (casein kinase 2 alpha 1)
- CELF5 (CUGBP Elav-like family member 5)
- EEF2 (eukaryotic translation elongation factor 2)
